Organism: Homo sapiens
Source: MSigDB 2026.2.Hs, Human Phenotype Ontology

Members (12):
AGPAT2, APOE, BSCL2, CYBC1, HMGCL, IVD, KLF1, LMNA, LPL, NOTCH3, NSMCE2, RNU7-1

Gene set: HP_ACUTE_PANCREATITIS
Acute pancreatitis. A acute form of pancreatitis. [https://orcid.org/0000-0002-0736-9199]
Exact source: HP:0001735
